Organism: Homo sapiens
Source: Enrichr library DisGeNET
Set type: genes associated with a disease
Resource: https://www.disgenet.org

Genes (51):
- SCGB3A1 (secretoglobin family 3A member 1)
- PTEN (phosphatase and tensin homolog)
- CCND1 (cyclin D1)
- ITGAX (integrin subunit alpha X)
- ZBTB33 (zinc finger and BTB domain containing 33)
- SLC22A3 (solute carrier family 22 member 3)
- AKR1C3 (aldo-keto reductase family 1 member C3)
- MIR375 (microRNA 375)
- PIK3CB (phosphatidylinositol-4,5-bisphosphate 3-kinase catalytic subunit beta)
- ADAM33 (ADAM metallopeptidase domain 33)
- BRCA1 (BRCA1 DNA repair associated)
- FGF3 (fibroblast growth factor 3)
- GATA3 (GATA binding protein 3)
- TP53 (tumor protein p53)
- MIR183 (microRNA 183)
- NOS1 (nitric oxide synthase 1)
- HSD17B2 (hydroxysteroid 17-beta dehydrogenase 2)
- HEMC
- ERBB2 (erb-b2 receptor tyrosine kinase 2)
- PIK3CD (phosphatidylinositol-4,5-bisphosphate 3-kinase catalytic subunit delta)
- CD274 (CD274 molecule)
- PGR (progesterone receptor)
- NR1D1 (nuclear receptor subfamily 1 group D member 1)
- NOS2 (nitric oxide synthase 2)
- LMNA (lamin A/C)
- CCND2 (cyclin D2)
- AR (androgen receptor)
- ESR1 (estrogen receptor 1)
- CCL27 (C-C motif chemokine ligand 27)
- KIT (KIT proto-oncogene, receptor tyrosine kinase)
- FUS (FUS DNA/RNA binding protein)
- CTLA4 (cytotoxic T-lymphocyte associated protein 4)
- PIK3CA (phosphatidylinositol-4,5-bisphosphate 3-kinase catalytic subunit alpha)
- CBFB (core-binding factor subunit beta)
- THRA (thyroid hormone receptor alpha)
- WNT11 (Wnt family member 11)
- OTUD4 (OTU deubiquitinase 4)
- DERL1 (derlin 1)
- FOXP1 (forkhead box P1)
- SULT1E1 (sulfotransferase family 1E member 1)
- SPARC (secreted protein acidic and cysteine rich)
- FGFR1 (fibroblast growth factor receptor 1)
- SEMA6A (semaphorin 6A)
- FMO2 (flavin containing dimethylaniline monoxygenase 2)
- CDH1 (cadherin 1)
- VEGFA (vascular endothelial growth factor A)
- FOXA1 (forkhead box A1)
- EGFL7 (EGF like domain multiple 7)
- TIMP1 (TIMP metallopeptidase inhibitor 1)
- PIK3CG (phosphatidylinositol-4,5-bisphosphate 3-kinase catalytic subunit gamma)
- PTGS2 (prostaglandin-endoperoxide synthase 2)

Gene set: Invasive Lobular Breast Carcinoma
